Organism: Homo sapiens
Source: Harmonizome dataset DisGeNET Gene-Disease Associations
Set type: disease
Association: gene-disease associations curated from genetic association studies
Measurement: genetic association by data aggregation from genome-wide association and other genetic association studies

Genes (10):
IL12A, TNFSF15, SPIB, TNPO3, POU2AF1, MMEL1, IRF5, LMNA, PKHD1, IL12RB1

Gene set: Abnormality Of The Intrahepatic Bile Duct
An abnormality of the intrahepatic bile duct. (Human Phenotype Ontology, HP_0011040)
Link: https://www.disgenet.org/browser/0/1/0/C4023577
